Organism: Homo sapiens
Source: DisGeNET, all sources
Class: Mental or Behavioral Dysfunction

Score 0.3 or more (139):
ADK PARP1 ADRA2B APC ASCL1 BDNF CA8 CALCA CASP2 CCNA2 ENTPD1 SLC31A1 DCC DYNC1H1 DNMT3A EEF1B2 FASN FGFR2 FOXG1 FMR1 FOLR1 GAMT GNAS GRIN2B HEXA
NDST1 INPP4A KCNA2 LETM1 MCC MECP2 MEF2C NAGLU NF1 NTF4 PAX6 PEX6 PMM2 PRKCG PTEN RALGDS KDM5A RGS7 SC5D SCN1A SCN8A SLC2A1 SURF1 TAF2 TBCD
TH VIP VRK1 YY1 ZMYM2 ALDH5A1 PDHX KDM5C H3-4 H4C3 H4C2 PRKRA SYNGAP1 CACNA1G AP4M1 NRXN1 HDAC4 SRGAP3 ZBTB40 FRY CNKSR1 STAG1 DEAF1 RAI1 CHL1
ASCC3 CAPN10 ERLIN2 MAN1B1 SHANK2 KDM6B CIC MED13L AP4E1 SIN3A SETBP1 KIFBP DISC1 SCAPER LARP7 TMCO1 AHI1 GON4L PHIP UBR7 LINS1 BBS7 ELP2 ZCCHC8 TRMT1
RABL6 POLR3B PECR WDR45B INPP5E SNX14 SLC4A10 CHD8 STRA6 NSD1 TMEM135 TSEN34 SRD5A3 L2HGDH NAA15 TTI2 TSEN2 COL18A1 DOCK8 COQ5 ACBD6 HYCC1 CNDP1 MFSD2A SHANK3
PRRT2 C12orf57 ZNF526 RAB39B ARL14EP METTL23 UROC1 PTCHD1 CCBE1 TSEN54 KANSL1 LAMA1 WDR62 KIF7

Score 0.1 to 0.3 (3):
SNAP25, CC2D1A, SNAP25-AS1

Disease: Mental Retardation, Psychosocial
UMLS: C0025363
